ammonia assimilation cycle I
Saccharomyces cerevisiae, YeastCyc, ConsensusPathDB

Genes (2):
- GLT1 (glutamate synthase (NADH))
- GLN1 (glutamate--ammonia ligase)
